polyhydramnios
Homo sapiens, Harmonizome dataset DISEASES Text-mining Gene-Disease Association Evidence Scores

A placenta disease that is characterized by an excess of amniotic fluid in the amniotic sac. (Human Disease Ontology, DOID_8488)

Set type: disease
Association: gene-disease associations from automated text-mining of biomedical literature
Measurement: association by text-mining

Genes (121):
SLC26A3, KCNJ1, SLC12A1, STRADA, CLCNKB, BSND, AFP, AQP9, BRWD3, POF1B, ZDHHC15, DIS3L2, NEXMIF, FLAD1, SLC12A3, ZNF711, MTMR14, FARSA, ALG12, GBE1, AQP8, SHOC2, CAB39, MAGT1, TEF,
LIG3, GLS2, TSEN54, CDKN1C, CSH1, AQP11, DIS3, CSH2, PSG9, MYO5B, MTM1, KCNJ12, FGFR3, NPPA, NEB, LGALS1, C11orf40, REN, APEH, ZMPSTE24, TBX22, AQP3, AGO2, BCS1L, INS,
DIO3, ABCB7, GGCT, ABCC9, STK11, PAFAH1B1, PTER, VRK1, ARSL, AQP1, HRAS, MEOX2, FOXF1, ERCC6, LAX1, HSD17B4, ACTA1, POU3F4, PTPN11, DPAGT1, PLAGL1, TCOF1, PRL, ACHE, SIX2,
COL2A1, SRPX2, SHH, OR6B2, SLC16A2, GPC3, SERPINH1, PSIP1, MKKS, PAX3, RYR1, FGR, MTOR, SHOX, WDR20, PRIMA1, UBA52, PKD1, CSF2RA, SCNN1G, CHD7, BIN1, EFNB2, ITGB4, AMPH,
STAR, HMOX2, TPM3, RHCE, MAP2K1, DLK1, ITGA6, NDUFS3, FGFR2, NUMBL, LMNA, WNT1, IGF2R, EXTL3, NOTCH1, TSC1, FLT4, ATRX, ALB, SOS1, OR4F29
